Organism: Homo sapiens
Source: Harmonizome dataset HMDB Metabolites of Enzymes
Set type: metabolite
Association: protein-metabolite associations by manual literature curation
Measurement: association by literature curation

Genes (34):
- APOA1 (apolipoprotein A1)
- APOA4 (apolipoprotein A4)
- APOA5 (apolipoprotein A5)
- APOB (apolipoprotein B)
- APOC3 (apolipoprotein C3)
- APOE (apolipoprotein E)
- CD36 (CD36 molecule (CD36 blood group))
- CEL (carboxyl ester lipase)
- CES1 (carboxylesterase 1)
- CETP (cholesteryl ester transfer protein)
- CPT1A (carnitine palmitoyltransferase 1A)
- CPT1B (carnitine palmitoyltransferase 1B)
- CPT2 (carnitine palmitoyltransferase 2)
- DGAT1 (diacylglycerol O-acyltransferase 1)
- DGAT2 (diacylglycerol O-acyltransferase 2)
- LIPA (lipase A, lysosomal acid type)
- LIPC (lipase C, hepatic type)
- LIPE (lipase E, hormone sensitive type)
- LIPF (lipase F, gastric type)
- LIPG (lipase G, endothelial type)
- LPL (lipoprotein lipase)
- MGLL (monoglyceride lipase)
- MOGAT1 (monoacylglycerol O-acyltransferase 1)
- MOGAT2 (monoacylglycerol O-acyltransferase 2)
- MOGAT3 (monoacylglycerol O-acyltransferase 3)
- MTTP (microsomal triglyceride transfer protein)
- P4HB (prolyl 4-hydroxylase subunit beta)
- PLB1 (phospholipase B1)
- PNLIP (pancreatic lipase)
- PNLIPRP1 (pancreatic lipase related protein 1)
- PNLIPRP2 (pancreatic lipase related protein 2 (gene/pseudogene))
- PNPLA3 (patatin like domain 3, 1-acylglycerol-3-phosphate O-acyltransferase)
- PNPLA4 (patatin like domain 4, phospholipase and triacylglycerol lipase)
- SLC27A1 (solute carrier family 27 member 1)

Gene list: TG(24:1(15Z)/20:2n6/20:4(5Z,8Z,11Z,14Z))
Link: http://www.hmdb.ca/metabolites/HMDB52194
